Relations of Homo sapiens PABPC1L2B in curated interaction databases, through Pathway Commons

PABPC1L2B interacts with ANLN (BioGRID) [PMID 31586073]; BMI1 (IntAct/BioGRID) [PMID 34316702]; ECT2 (BioGRID) [PMID 31586073]; KIF14 (BioGRID) [PMID 31586073]; KIF20A (BioGRID) [PMID 31586073]; KIF23 (BioGRID) [PMID 31586073]; PRC1 (BioGRID) [PMID 31586073]; PRKN (BioGRID) [PMID 35256949]; RYBP (IntAct) [PMID 34316702]; SMURF1 (BioGRID) [PMID 34662580].